# regulation of neuron apoptotic process (GO:0043523)

Organism: Caenorhabditis elegans
Source: WormEnrichr library GO Biological Process AutoRIF
Set type: genes linked to the term through PubMed papers that mention both

Genes (49):
- atfs-1 (Stress activated transcription factor atfs-1)
- cbp-1 (Protein cbp-1)
- ced-1 (Cell death abnormality protein 1)
- ced-10 (Ras-related protein ced-10)
- ced-12 (Cell death abnormality protein 12)
- ced-13 (uncharacterized protein)
- ced-2 (Cell death abnormality protein 2;SH3 domain-containing protein)
- ced-3 (Cell death protein 3 subunit p17)
- ced-4 (Cell death protein 4)
- ced-5 (Dedicator of cytokinesis protein 1)
- ced-6 (Cell death protein 6)
- ced-7 (ABC transporter ced-7;ABC transporter domain-containing protein)
- ced-9 (Apoptosis regulator ced-9)
- ceh-30 (Homeobox protein ceh-30)
- ceh-34 (Homeobox protein ceh-34)
- ces-1 (C2H2-type domain-containing protein)
- cup-5 (Polycystin cation channel PKD1/PKD2 domain-containing protein)
- daf-16 (Forkhead box protein O)
- daf-28 (uncharacterized protein)
- daf-8 (Smad protein daf-8)
- djr-1.1 (Glutathione-independent glyoxalase DJR-1.1)
- egl-1 (Programmed cell death activator egl-1)
- egl-15 (Myoblast growth factor receptor egl-15;receptor protein-tyrosine kinase)
- egl-5 (Homeobox protein egl-5)
- exp-2 (BTB domain-containing protein)
- eya-1 (Protein phosphatase eya-1)
- F46C5.9 (WD_REPEATS_REGION domain-containing protein)
- gst-10 (Glutathione S-transferase P 10;glutathione transferase)
- ham-1 (Stork-head box protein ham-1)
- ina-1 (Integrin alpha ina-1)
- ins-1 (Insulin-like peptide INSL5)
- klp-6 (Kinesin-like protein)
- lars-1 (Leucine--tRNA ligase)
- lbp-8 (Fatty acid-binding protein homolog 8)
- lin-15B (Protein lin-15B)
- lin-39 (Homeobox protein lin-39)
- max-2 (Serine/threonine-protein kinase max-2;non-specific serine/threonine protein kinase)
- mec-3 (Mechanosensory protein 3)
- nhr-69 (Nuclear hormone receptor family member nhr-69)
- nrf-5 (Nose resistant to fluoxetine protein 5)
- pdr-1 (E3 ubiquitin-protein ligase parkin;RBR-type E3 ubiquitin transferase;Ubiquitin-like domain-containing protein)
- sel-12 (Presenilin sel-12)
- sod-3 (Superoxide dismutase)
- sptf-3 (Specificity protein transcription factor 3)
- tra-1 (Sex-determining transformer protein 1)
- unc-132 (NadR/Ttd14 AAA domain-containing protein)
- unc-3 (Transcription factor unc-3)
- unc-37 (Transcription factor unc-37)
- unc-86 (Transcription factor unc-86)
